hypotonia, ataxia, and delayed development syndrome
Xenopus tropicalis, Alliance of Genome Resources disease annotations

A syndrome that is characterized by congenital hypotonia, delayed psychomotor development, variable intellectual disability with speech delay, variable dysmorphic facial features, and ataxia, often associated with cerebellar hypoplasia and that has material basis in heterozygous mutation in the EBF3 gene on chromosome 10q26.

Identifier: DOID:0081176
Synonyms: EBF3-RELATED CONDITION; EBF3-RELATED DISORDER; HADDS
Parent terms: is a autosomal dominant disease; is a syndrome; is a Ataxia; is a Muscle Hypotonia; is a Developmental Disabilities
Evidence codes: IEA electronic annotation

Associated genes (4):
- ebf3 (EBF transcription factor 3): implicated via orthology, IEA based on EBF3 (Hsa), kn (Dme)
- ebf1 (EBF family member 1): implicated via orthology, IEA based on kn (Dme)
- coe3l (COE3-like): implicated via orthology, IEA based on kn (Dme)
- ebf2 (EBF transcription factor 2): implicated via orthology, IEA based on kn (Dme)
